Organism: Danio rerio
Source: FishEnrichr library GO Biological Process GeneRIF
Set type: genes linked to the term through PubMed papers that mention both

Genes (12):
acd dnaaf11 dpf3 myf6 myog nucleolin rac3b rfng ruvbl2 sgca smarca4a ssrp1a

Gene set: regulation of chromatin assembly (GO:0010847)
